Organism: Mus musculus
Source: Gene Ontology annotations
Aspect: cellular component
Evidence codes: IBA biological aspect of ancestor; IDA direct assay; IEA electronic annotation; IPI physical interaction; ISO sequence orthology

Genes annotated directly (6):
- Chuk: part of, IDA PMID:10346820; IPI PMID:20434986; IBA; ISO; 1 more
- Erc1 (ELKS/RAB6-interacting/CAST family member 1): part of, ISO
- Ikbkb: part of, IDA PMID:10229185; IPI PMID:20434986; IBA; ISO; 1 more
- Ikbkg: part of, IPI PMID:20434986; IBA; ISO; IEA; 1 more
- Pycard (PYD and CARD domain containing): colocalizes with, IEA; ISO
- Trim40 (tripartite motif-containing 40): part of, IEA; ISO

GO term: IkappaB kinase complex
A trimeric protein complex that phosphorylates inhibitory-kappaB (I-kappaB) proteins. The complex is composed of two kinase subunits (alpha and beta) and a regulatory gamma subunit (also called NEMO). In a resting state, NF-kappaB dimers are bound to inhibitory IKB proteins, sequestering NF-kappaB in the cytoplasm. Phosphorylation of I-kappaB targets I-kappaB for ubiquitination and proteasomal degradation, thus releasing the NF-kappaB dimers, which can translocate to the nucleus to bind DNA and regulate transcription.
Identifier: GO:0008385
Synonyms: heterotrimeric IKK complex; IKK complex; trimeric IKK complex
Parent terms: is a serine/threonine protein kinase complex; part of cytosol
